Organism: Rattus norvegicus
Source: miEAA, miRWalk GO mature

microRNAs (9):
rno-miR-382-5p rno-miR-30a-5p rno-miR-30b-5p rno-miR-130a-3p rno-miR-494-3p rno-miR-30e-5p rno-miR-290 rno-miR-30c-5p rno-miR-23b-3p

microRNA set: GO0001707 mesoderm formation
